Organism: Rattus norvegicus
Source: miEAA, GO Annotations indirect mature

microRNAs (2):
rno-miR-144-3p, rno-miR-451-5p

microRNA set: pre-mRNA binding (GO:0036002)
